resistance to N,N'-(p-xylylidene)bis-aminoguanidine 2HCl
Schizosaccharomyces pombe, PomBase single-locus phenotype annotations

An increased chemical resistance phenotype observed in the vegetative growth phase of the life cycle in which cells grow in the presence of a higher concentration of N,N'-(p-xylylidene)bis-aminoguanidine 2HCl than normal.

Identifier: FYPO:0001434
Synonyms: resistance to N,N'-(p-xylylidene)bis-aminoguanidine 2HCl during vegetative growth; resistant to N,N'-(p-xylylidene)bis-aminoguanidine 2HCl
Parent terms: is a increased resistance to chemical during vegetative growth

Genes whose perturbation gives this phenotype (1):
- pma1 (P3-type proton ATPase Pma1): pma1-1 (amino_acid_mutation, Not assayed or wild type, cell growth assay) PMID:2832071
